Relations of Homo sapiens PDHX in MSigDB transcription factor motif sets, through Pathway Commons

PDHX has its expression controlled by ESRRA; SF1.